# myofibrillar myopathy 10

Organism: Homo sapiens
Source: GenCC gene-disease validity submissions

Genes (1):
- SVIL (supervillin): limited (autosomal recessive, Ambry Genetics); strong (autosomal recessive, Labcorp Genetics (formerly Invitae)) PMID:32779703; moderate (autosomal recessive, PanelApp Australia) PMID:32779703

Identifier: MONDO:0033620
